# EMX2OS

Organism: Homo sapiens
Source: miEAA, NPInter precursor

microRNAs (2):
- hsa-mir-98
- hsa-mir-320a
